GO term: ubiquitin protein ligase binding
Species: Xenopus tropicalis
Database: Gene Ontology annotations
Description: Binding to a ubiquitin protein ligase enzyme, any of the E3 proteins.
Identifier: GO:0031625
Synonyms: ubiquitin ligase binding
Parent terms: is a ubiquitin-like protein ligase binding
Aspect: molecular function
Evidence codes: IBA biological aspect of ancestor; IEA electronic annotation; ISS sequence or structural similarity

Genes annotated directly (1):
- nlk.2 (nemo-like kinase, gene 2): enables, ISS

Genes annotated directly: enables, IEA; IBA (7):
- cacybp (calcyclin binding protein)
- cul1 (cullin 1)
- cul2 (cullin 2)
- cul3 (cullin 3)
- cul4a (cullin 4A)
- cul4b (cullin 4B)
- cul5 (cullin 5)

Genes annotated directly: enables, IEA (4):
erlin1, cacul1, erlin2, ube2w

Genes annotated directly: enables, IBA (19):
map1lc3b, trim37, rhobtb3, nploc4, ccdc50, LOC100496229, axin2, sncaip, map1lc3a, gabarapl2, det1, fhit, gabarap, spopl, spop, map1lc3c, ubox5, LOC116406464, gabarapl1
